22q11 2 copy number variation syndrome
Homo sapiens, Harmonizome dataset WikiPathways Pathways 2024

Link: https://www.wikipathways.org/pathways/WP4657.html
Set type: pathway
Association: protein-pathway associations from curated pathways
Measurement: association by literature curation

Genes (119):
ASF1A NCOR1 H4C15 RORC SREBF1 FOXC1 PITX2 MRPL40 TRMT2A EMC10 CDH15 TSSK2 C22orf39 CBX5 GP5 GNB1L CYP26B1 TNPO1 MALT1 GP9 SLC2A4 TP53 FGF10 POLR2A RELN
DGCR2 VWF PAX3 PRODH KLHL22 FGFR2 RANGAP1 HIRIP3 GBX2 MAG SREBF2 HIRA HAND2 SEPTIN8 LRRC74B SCARF2 NKX2-5 ALDH1A2 P2RX6 CLTCL1 COMT SHH NPRL2 RTL10 CUL3
BCL2 SEPTIN11 DROSHA CYP26A1 FOXA2 DRD2 BMAL1 HES1 HDAC3 ZDHHC8 XPO1 GP1BA SLC7A4 RAN DEPDC5 TBX1 PLK1 RBX1 AIFM3 GLUD1 PPP1CB NPRL3 GSC2 CHRD TANGO2
CCDC188 SHOC2 KPNB1 ESS2 SERPIND1 EGFR CRKL PAK4 CLDN5 TSKS FGFR1 GP1BB ZNF74 OAT PRKN MED15 ALDH4A1 PI4KA DGCR8 ARVCF ACTC1 LZTR1 FGF8 DGCR6L TXNRD2
CDC42 RTN4R CDC45 UFD1 FOXC2 H4C1 SEPTIN5 RAF1 SRF CLDN1 SNAP29 CLDN3 ACTA2 RTN4 SLC25A1 CYP26C1 THAP7 RANBP1 RCC1
